# PMC2785932__F3

Organism: Homo sapiens
Source: Harmonizome dataset PFOCR Pathway Figure Associations 2024
Set type: pathway
Association: protein-pathway associations extracted from figures in published literature
Measurement: association by literature curation

Four pathways by which the EBV latent membrane protein 1 (LMP1) is thought to signal inside cells (Pathway Figure Optical Character Recognition, )

Genes (7):
- ATF2 (activating transcription factor 2)
- GCKR (glucokinase regulator)
- JAK3 (Janus kinase 3)
- TRADD (TNFRSF1A associated via death domain)
- TRAF1 (TNF receptor associated factor 1)
- TRAF2 (TNF receptor associated factor 2)
- TRAF3 (TNF receptor associated factor 3)

Study: PMC2785932
Link: https://pfocr.wikipathways.org/figures/PMC2785932__F3.html
